RNASEH2A (ribonuclease H2 subunit A)
Homo sapiens, ChIP-Atlas target genes

Method: ChIP-seq peaks within 1 kb of the transcription start site, averaged over public experiments; at most 1,000 genes are listed

Genes ranked by mean peak score (122):
- PAXBP1 (PAX3 and PAX7 binding protein 1)
- YJU2 (YJU2 splicing factor homolog)
- ELMOD1 (ELMO domain containing 1)
- POLR2J3 (RNA polymerase II subunit J3)
- MAP3K12 (mitogen-activated protein kinase kinase kinase 12)
- RHOC (ras homolog family member C)
- WDR70 (WD repeat domain 70)
- COL6A1 (collagen type VI alpha 1 chain)
- TMEM259 (transmembrane protein 259)
- MED16 (mediator complex subunit 16)
- GSTA4 (glutathione S-transferase alpha 4)
- BAIAP2L2 (BAR/IMD domain containing adaptor protein 2 like 2)
- RPLP0 (ribosomal protein lateral stalk subunit P0)
- RPL5 (ribosomal protein L5)
- HBE1 (hemoglobin subunit epsilon 1)
- CCDC107 (coiled-coil domain containing 107)
- COG2 (component of oligomeric golgi complex 2)
- CRYBB2 (crystallin beta B2)
- RPL26 (ribosomal protein L26)
- PLA2G7 (phospholipase A2 group VII)
- RHOBTB2 (Rho related BTB domain containing 2)
- RPS20 (ribosomal protein S20)
- ZNF212 (zinc finger protein 212)
- GFM1 (G elongation factor mitochondrial 1)
- ASB6 (ankyrin repeat and SOCS box containing 6)
- INTS5 (integrator complex subunit 5)
- SIRT4 (sirtuin 4)
- SF3A3 (splicing factor 3a subunit 3)
- DNAJC11 (DnaJ heat shock protein family (Hsp40) member C11)
- ZMYM3 (zinc finger MYM-type containing 3)
- PARP2 (poly(ADP-ribose) polymerase 2)
- INTS1 (integrator complex subunit 1)
- SNX16 (sorting nexin 16)
- ARL8B (ARF like GTPase 8B)
- LRP2 (LDL receptor related protein 2)
- AQR (aquarius intron-binding spliceosomal factor)
- TRIM46 (tripartite motif containing 46)
- KRTCAP2 (keratinocyte associated protein 2)
- EGR1 (early growth response 1)
- NUS1 (NUS1 dehydrodolichyl diphosphate synthase subunit)
- BCL9 (BCL9 transcription coactivator)
- GBA1 (glucosylceramidase beta 1)
- ETFDH (electron transfer flavoprotein dehydrogenase)
- C4orf46 (chromosome 4 open reading frame 46)
- NDUFS7 (NADH:ubiquinone oxidoreductase core subunit S7)
- POLDIP3 (DNA polymerase delta interacting protein 3)
- AAAS (aladin WD repeat nucleoporin)
- POLR2J (RNA polymerase II subunit J)
- DDX46 (DEAD-box helicase 46)
- BOLA3 (bolA family member 3)
- RCOR3 (REST corepressor 3)
- FILIP1L (filamin A interacting protein 1 like)
- CMSS1 (cms1 ribosomal small subunit homolog)
- C12orf57 (chromosome 12 open reading frame 57)
- DDX18 (DEAD-box helicase 18)
- DPP8 (dipeptidyl peptidase 8)
- STX6 (syntaxin 6)
- CCDC80 (coiled-coil domain containing 80)
- POLG (DNA polymerase gamma, catalytic subunit)
- WDR74 (WD repeat domain 74)
- AGFG1 (ArfGAP with FG repeats 1)
- CRBN (cereblon)
- PRDM6 (PR/SET domain 6)
- TOMM22 (translocase of outer mitochondrial membrane 22)
- SMIM12 (small integral membrane protein 12)
- SLITRK3 (SLIT and NTRK like family member 3)
- ILF2 (interleukin enhancer binding factor 2)
- NDUFAB1 (NADH:ubiquinone oxidoreductase subunit AB1)
- MDGA1 (MAM domain containing glycosylphosphatidylinositol anchor 1)
- ITGB3BP (integrin subunit beta 3 binding protein)
- EFCAB7 (EF-hand calcium binding domain 7)
- KNL1 (kinetochore scaffold 1)
- TSFM (Ts translation elongation factor, mitochondrial)
- TAMM41 (TAM41 mitochondrial translocator assembly and maintenance homolog)
- AARS2 (alanyl-tRNA synthetase 2, mitochondrial)
- HMGN4 (high mobility group nucleosomal binding domain 4)
- FRA10AC1 (FRA10A associated CGG repeat 1)
- TTI2 (TELO2 interacting protein 2)
- ALG5 (ALG5 dolichyl-phosphate beta-glucosyltransferase)
- SSBP1 (single stranded DNA binding protein 1)
- PLEKHG2 (pleckstrin homology and RhoGEF domain containing G2)
- H4C15 (H4 clustered histone 15)
- H4C14 (H4 clustered histone 14)
- DCP1A (decapping mRNA 1A)
- TP53I3 (tumor protein p53 inducible protein 3)
- POLR3E (RNA polymerase III subunit E)
- LUC7L2 (LUC7 like 2, pre-mRNA splicing factor)
- FMC1-LUC7L2 (FMC1-LUC7L2 readthrough)
- FMC1 (formation of mitochondrial complex V assembly factor 1)
- FBXO31 (F-box protein 31)
- TIA1 (TIA1 cytotoxic granule associated RNA binding protein)
- MBTPS2 (membrane bound transcription factor peptidase, site 2)
- MRPS2 (mitochondrial ribosomal protein S2)
- PIERCE1 (piercer of microtubule wall 1)
- SPATC1L (spermatogenesis and centriole associated 1 like)
- HSPA6 (heat shock protein family A (Hsp70) member 6)
- TMEM242 (transmembrane protein 242)
- RAB11A (RAB11A, member RAS oncogene family)
- PSMD6 (proteasome 26S subunit, non-ATPase 6)
- ALKBH3 (alkB homolog 3, alpha-ketoglutarate dependent dioxygenase)
- RPL37 (ribosomal protein L37)
- ALOXE3 (arachidonate epidermal lipoxygenase 3)
- MRPL40 (mitochondrial ribosomal protein L40)
- HIRA (histone cell cycle regulator)
- ZNF594 (zinc finger protein 594)
- CCDC97 (coiled-coil domain containing 97)
- SENP1 (SUMO specific peptidase 1)
- PFKM (phosphofructokinase, muscle)
- USP15 (ubiquitin specific peptidase 15)
- XTBD1 (XRN2 binding domain containing 1)
- DCAF10 (DDB1 and CUL4 associated factor 10)
- PRMT5 (protein arginine methyltransferase 5)
- IFT56 (intraflagellar transport 56)
- NDUFC2-KCTD14 (NDUFC2-KCTD14 readthrough)
- NDUFC2 (NADH:ubiquinone oxidoreductase subunit C2)
- TRIP4 (thyroid hormone receptor interactor 4)
- PDCD6 (programmed cell death 6)
- NOTCH2 (notch receptor 2)
- STX16 (syntaxin 16)
- BCAR3 (BCAR3 adaptor protein, NSP family member)
- PRPF38B (pre-mRNA processing factor 38B)
- DPP9 (dipeptidyl peptidase 9)
